Organism: Rattus norvegicus
Source: Gene Ontology annotations
Aspect: biological process
Evidence codes: IBA biological aspect of ancestor; IEA electronic annotation; ISO sequence orthology; ISS sequence or structural similarity

Genes annotated directly (7):
- ENSRNOG00000065699: involved in, IBA
- Flt3 (Fms related receptor tyrosine kinase 3): acts upstream of or within, ISO
- Hspd1 (heat shock protein family D (Hsp60) member 1): acts upstream of or within, ISO | involved in, IBA; ISO
- Hspd1l1 (heat shock protein family D (Hsp60) member 1 like 1): involved in, IBA
- Mavs (mitochondrial antiviral signaling protein): acts upstream of or within, ISO | involved in, ISS; IEA; ISO
- Traf3ip3 (TRAF3 interacting protein 3): acts upstream of or within, ISO
- Trim65 (tripartite motif-containing 65): acts upstream of or within, ISO

Genes annotated directly: involved in, IEA; ISO (11):
- Chuk (component of inhibitor of nuclear factor kappa B kinase complex)
- Dhx36 (DEAH-box helicase 36)
- Dhx9 (DExH-box helicase 9)
- Ifih1 (interferon induced with helicase C domain 1)
- Irf5 (interferon regulatory factor 5)
- Nmbr (neuromedin B receptor)
- Rig1 (RNA sensor RIG-1)
- Setd2 (SET domain containing 2, histone lysine methyltransferase)
- Tbk1 (TANK-binding kinase 1)
- Tlr7 (toll-like receptor 7)
- Tlr9 (toll-like receptor 9)

Genes annotated directly: involved in, ISO (13):
- Irf3 (interferon regulatory factor 3)
- Ddx3x (DEAD-box helicase 3, X-linked)
- Tlr3 (toll-like receptor 3)
- Tlr4 (toll-like receptor 4)
- Mmp12 (matrix metallopeptidase 12)
- Ptpn22 (protein tyrosine phosphatase, non-receptor type 22)
- Stat4 (signal transducer and activator of transcription 4)
- Nmb (neuromedin B)
- Tlr8 (toll-like receptor 8)
- Irf7 (interferon regulatory factor 7)
- Hmgb1 (high mobility group box 1)
- Stat1 (signal transducer and activator of transcription 1)
- Zc3hav1 (zinc finger CCCH-type containing, antiviral 1)

GO term: positive regulation of interferon-alpha production
Any process that activates or increases the frequency, rate, or extent of interferon-alpha production.
Identifier: GO:0032727
Synonyms: up regulation of interferon-alpha production; up-regulation of interferon-alpha production; upregulation of interferon-alpha production
Parent terms: is a positive regulation of type I interferon production; is a regulation of interferon-alpha production
Regulates: positively regulates interferon-alpha production
